# genetics

Organism: Homo sapiens
Source: Harmonizome dataset GeneRIF Biological Term Annotations
Set type: biological term
Association: gene-biological term associations from literature-supported statements describing functions of genes
Measurement: association by literature curation

Genes (130):
ABCB1, ACTN3, AKR1C3, ALDH3A2, AMBRA1, APOE, APOL1, AR, ATG16L2, ATOH7, ATXN8OS, BMPR2, BRAF, BRCA1, CARD8, CARTPT, CBFB, CD40LG, CDKN1B, CEBPA, CHRM2, COMT, CRP, CRTC1, CTLA4,
CTNNB1, CYBA, CYBB, CYP21A2, CYP2C19, DEFB4A, DKK2, EIF2AK3, ELANE, ELP1, ENPP2, F5, FCGR2A, FLG, FLT1, FOXP2, FYN, GBA1, GCH1, GHR, GHRL, GJB2, GPIHBP1, GRN, GSTM1,
GSTT1, H19, HEXB, HGD, HIF1A, HLA-A, HLA-B, HLA-DQA1, HLA-DQB1, HLA-DRB1, HMOX1, IDH2, IFIH1, IFNL3, IFT27, IGF2, IL12RB1, IL13, IL18, IL23R, IL4, ISX, KAT5, KISS1R, KLK3,
L1CAM, LCT, LEP, LPAR6, MBL2, MEFV, MIR34C, MLH1, MSH2, MTNR1B, MUC5B, MYC, MYH7, NAGLU, NCF1, NF1, NKX2-1, NLRP12, NOD2, NOS3, NTRK1, OCA2, OLR1, PAPSS1, PAX8,
PDGFRA, PEG10, PINK1, PPARA, PRELID1, PRKN, PTEN, PTPRT, RB1, RFTN1, RNASEL, RUNX1, SGSH, SIGMAR1, SLC26A4, SLC6A4, SNCA, SOAT1, SRY, STAT3, TACC1, TACC3, TAS2R38, TFAP2A, TLR10,
TNF, TPSAB1, UBP1, WT1, XIST
